# hyperaldosteronism

Organism: Homo sapiens
Source: Harmonizome dataset HPO Gene-Disease Associations
Set type: phenotype
Association: gene-phenotype associations by mapping disease genes to disease phenotypes
Measurement: association by data aggregation

An adrenal gland hyperfunction disease that results in the overproduction of aldosterone by the adrenal glands. (Human Disease Ontology, DOID_446)

Genes (15):
- BSND (barttin CLCNK type accessory subunit beta)
- CLCNKA (chloride voltage-gated channel Ka)
- CLCNKB (chloride voltage-gated channel Kb)
- CYP11A1 (cytochrome P450 family 11 subfamily A member 1)
- CYP11B1 (cytochrome P450 family 11 subfamily B member 1)
- KCNJ1 (potassium inwardly rectifying channel subfamily J member 1)
- KCNJ10 (potassium inwardly rectifying channel subfamily J member 10)
- KCNJ5 (potassium inwardly rectifying channel subfamily J member 5)
- NR3C2 (nuclear receptor subfamily 3 group C member 2)
- OCRL (OCRL inositol polyphosphate-5-phosphatase)
- SCNN1A (sodium channel epithelial 1 subunit alpha)
- SCNN1B (sodium channel epithelial 1 subunit beta)
- SCNN1G (sodium channel epithelial 1 subunit gamma)
- SLC12A1 (solute carrier family 12 member 1)
- SLC26A3 (solute carrier family 26 member 3)

Link: http://compbio.charite.de/hpoweb/showterm?id=HP:0000859
